Organism: Homo sapiens
Source: Harmonizome dataset GO Biological Process Annotations
Set type: biological process
Association: gene-biological process associations from curated gene annotations
Measurement: association by literature curation

Genes (16):
CTNNB1, FGF1, FGF10, FGF3, FGF8, FGFR1, FGFR4, FRS2, GDNF, HOXA11, HOXC11, HOXD11, SIX1, SPRY1, WNT2, WNT2B

Gene list: organ induction
The interaction of two or more cells or tissues that causes them to change their fates and specify the development of an organ. (Gene Ontology, GO_0001759)
Link: http://amigo.geneontology.org/amigo/term/GO:0001759
